HP_MICRORETROGNATHIA
Homo sapiens, MSigDB 2026.2.Hs, Human Phenotype Ontology

Microretrognathia. A form of developmental hypoplasia of the mandible in which the mandible is mislocalised posteriorly. [https://orcid.org/0000-0002-0736-9199]

Exact source: HP:0000308

Members (80):
- ALG13 (ALG13 UDP-N-acetylglucosaminyltransferase subunit)
- ALG9 (ALG9 alpha-1,2-mannosyltransferase)
- AMOTL1 (angiomotin like 1)
- ATP6V0A2 (ATPase H+ transporting V0 subunit a2)
- B3GAT3 (beta-1,3-glucuronyltransferase 3)
- BANF1 (barrier to autointegration nuclear assembly factor 1)
- C2CD3 (C2 domain containing 3 centriole elongation regulator)
- CANT1 (calcium activated nucleotidase 1)
- CEP120 (centrosomal protein 120)
- CEP55 (centrosomal protein 55)
- CHST14 (carbohydrate sulfotransferase 14)
- CHST3 (carbohydrate sulfotransferase 3)
- COL2A1 (collagen type II alpha 1 chain)
- CREB3L1 (cAMP responsive element binding protein 3 like 1)
- CRIPT (CXXC repeat containing interactor of PDZ3 domain)
- CSGALNACT1 (chondroitin sulfate N-acetylgalactosaminyltransferase 1)
- CTCF (CCCTC-binding factor)
- CTNND2 (catenin delta 2)
- DHCR7 (7-dehydrocholesterol reductase)
- DONSON (DNA replication fork stabilization factor DONSON)
- DSE (dermatan sulfate epimerase)
- EBP (EBP cholestenol delta-isomerase)
- EIF4A3 (eukaryotic translation initiation factor 4A3)
- ESAM (endothelial cell adhesion molecule)
- FBXL3 (F-box and leucine rich repeat protein 3)
- GAD1 (glutamate decarboxylase 1)
- GLDN (gliomedin)
- GLI3 (GLI family zinc finger 3)
- GMNN (geminin DNA replication inhibitor)
- HIVEP2 (HIVEP zinc finger 2)
- IFT140 (intraflagellar transport 140)
- INTS1 (integrator complex subunit 1)
- IPO8 (importin 8)
- KAT6A (lysine acetyltransferase 6A)
- KATNB1 (katanin regulatory subunit B1)
- KCNK9 (potassium two pore domain channel subfamily K member 9)
- KIF7 (kinesin family member 7)
- KPTN (kaptin, actin binding protein)
- LMNA (lamin A/C)
- MED16 (mediator complex subunit 16)
- MYH7 (myosin heavy chain 7)
- NAA10 (N-alpha-acetyltransferase 10, NatA catalytic subunit)
- NDE1 (nudE neurodevelopment protein 1)
- NEDD4L (NEDD4 like E3 ubiquitin protein ligase)
- NFIX (nuclear factor I X)
- NSDHL (NAD(P) dependent 3-beta-hydroxysteroid dehydrogenase NSDHL)
- NSMCE2 (NSE2 SUMO ligase component of SMC5/6 complex)
- OCLN (occludin)
- OFD1 (OFD1 centriole and centriolar satellite protein)
- ORC6 (origin recognition complex subunit 6)
- PAX1 (paired box 1)
- PIGN (phosphatidylinositol glycan anchor biosynthesis class N)
- POLR1D (RNA polymerase I and III subunit D)
- PRDM13 (PR/SET domain 13)
- PRORP (protein only RNase P catalytic subunit)
- PUF60 (poly(U) binding splicing factor 60)
- RBSN (rabenosyn, RAB effector)
- RELN (reelin)
- RPL10 (ribosomal protein L10)
- RSPO2 (R-spondin 2)
- RTTN (rotatin)
- SCO2 (synthesis of cytochrome C oxidase 2)
- SEC24D (SEC24 homolog D, COPII component)
- SELENON (selenoprotein N)
- SEMA5A (semaphorin 5A)
- SF3B4 (splicing factor 3b subunit 4)
- SIN3A (SIN3 transcription regulator family member A)
- SLC10A7 (solute carrier family 10 member 7)
- SLC35A3 (solute carrier family 35 member A3)
- TAF1 (TATA-box binding protein associated factor 1)
- TASP1 (taspase 1)
- TELO2 (telomere maintenance 2)
- TMEM70 (transmembrane protein 70)
- TRIP4 (thyroid hormone receptor interactor 4)
- TTN (titin)
- TUBA1A (tubulin alpha 1a)
- TXNDC15 (thioredoxin domain containing 15)
- WDR11 (WD repeat domain 11)
- YARS1 (tyrosyl-tRNA synthetase 1)
- ZC4H2 (zinc finger C4H2-type containing)
